PMC6932815-ppat.1007634.s014.xlsx-ST4 DGE ELF1-R8AvIFN6-mock Lfc2-Ensembl Gene Id ELF1
Homo sapiens, Enrichr library Rummagene transcription factors

Study: PMC6932815
Set type: gene sets mined from supplementary tables of open-access papers
Resource: https://rummagene.com/

Genes (859):
NT5C3A, PPL, BATF2, IGFL4, ALOXE3, FGA, PTPN22, PML, CACNA1I, CACNA2D2, RASGEF1B, GBP1, RGCC, TLR3, IFI35, GBP7, DENND1C, FFAR2, SP100, KIRREL2, DKK3, CGB7, TNFAIP3, UBE2QL1, MAP3K8,
ACOT11, ELFN1, TRIM69, LFNG, GNG2, OAS1, PDE1B, OAS3, ADAM19, STARD4, HELB, WNT7A, GALNTL6, IFITM1, RXFP4, COL2A1, CEACAM6, KCNJ6, DOK7, OAF, GREM2, LGALS9C, SIX1, KANK4, NKX3-1,
STAT1, LIFR, NR2E1, CIB4, F12, ACKR4, GBP3, GPR85, MYL11, CDX2, COL28A1, PCYOX1L, RGS22, GLI3, PARD6G, HMOX1, ANKRD44, DACT1, SYK, CDC42EP5, ARHGAP9, ZCCHC2, GKAP1, SEPTIN4, CD34,
LGALS9B, ZNFX1, LMX1B, IRF1, TRIM2, GRIN3A, BLZF1, HMX1, JAK2, CCL24, GMPR, TRIM21, CMPK2, ISG15, CRYBG1, ADGRE5, ZNF99, FOXJ1, NFIX, EPHA1, CBR3, PSMB10, CLEC7A, POU5F1B, PER2,
VILL, GPATCH11, KAZN, GRIP2, HSPA12B, ARAP2, RPS6KA5, CRACR2A, CCDC71L, PPP1R36, ITGAX, TMEM178B, TCF4, ASMT, ZMAT3, SSTR2, MT1X, BCAS1, SERPING1, BIN2, B3GNT6, IFI27, APOL1, ROR2, CSF2RB,
CRMP1, GLUD1, KMO, TSPAN18, SEC14L5, PDLIM3, MCOLN3, LBP, CYP2J2, RET, WFDC2, UGT1A6, LRRC66, CD207, ACE2, PAX2, HK2, LCP1, IRF8, MAPK8IP2, SLCO5A1, TENT5C, PLA2G10, XRN1, ARHGEF38,
OLR1, FYB1, SPTBN2, IFI44L, NPY1R, PLA1A, ARHGDIB, PLSCR1, IL6, SOCS3, PRSS51, CTSO, CD47, KRT15, WNT10B, IL1RN, ELOVL2, HRH2, FYN, CXCL3, SLC9A4, PHACTR1, MAL2, CAPN12, SLC25A28,
IL12A, NEXN, SULT2B1, DLC1, APOBEC3F, SH2D3C, BMERB1, MDGA1, SLC6A17, OPRL1, CRIP3, SHD, IRF9, DTNA, CHSY3, SH3RF3, SLC4A11, CH25H, DBNDD2, ADRA2A, TNFSF14, ATRNL1, IZUMO1R, MATK, PI4K2B,
SLAMF1, IGFLR1, ELOVL3, KLF4, APOBEC3H, IGFL3, C1S, GPSM3, CEACAM1, KCNK6, ISM1, HES1, ST14, FAM131B, PTAFR, GIMAP6, CGN, EXOC3L1, LPAR6, FSTL4, CAMK2B, HEY1, DOCK8, NRXN3, TP63,
NMUR2, ID2, EPSTI1, GJB1, OVOL2, ADRB2, MYO7B, ANKS4B, NTNG2, PPP2R2A, SMIM22, LAP3, CEACAM7, EMILIN1, APOL4, GJB3, HELZ2, PSG6, C1QL4, SLC7A8, SLC30A4, MYORG, ZNF385B, PATL2, PSMB9,
GNB4, PNPT1, GRHL1, OVGP1, CATSPER1, FBXO6, CCDC136, TTC39B, DHX58, L3MBTL4, TRPV3, HOXD1, FAM107A, IFI27L2, KCNF1, CORO2B, RAP1GAP, FUT1, LIPA, KRT80, CMTR1, PMAIP1, AZIN2, PCDH1, TMC4,
ZNF91, ADORA1, MAN1A1, VTCN1, PLXNA4, CD300LF, LGALS9, TMEM40, PARP10, KCNJ8, ZG16B, LHB, PTGIR, PTGER4, PPM1N, ITGAL, PTPRB, NLRC5, RTL9, LHFPL4, PLAUR, PAX7, DCHS2, ADAMTS15, GLUD2,
ELFN2, TRANK1, SP140L, CGB3, FAIM2, TNFSF18, HOXC6, CCL8, SMOC2, WHRN, RIPOR2, CABLES1, IFITM3, RHOU, TNNI3, MEIOC, CRISP3, HCK, HEG1, GPNMB, GLRX, CFTR, CTSH, USP41P, GPR180,
ALS2CL, ARL5B, G0S2, OASL, GALNT6, CD6, RASGRP3, VDR, RHCG, SLC43A1, KSR2, PRR15L, MX2, SLC16A1, MCTP1, ZFYVE26, RCAN2, SYT6, CR1L, GIMAP5, AVPR1A, EPCAM, FBLN5, BATF3, CLDN6,
BLNK, ARMCX1, CLCN1, RTP4, POU5F1, RCOR2, IDO1, SYPL2, CORO1A, IFIT1, IL17RE, N4BP2L1, IRF2, RDH12, CCND2, ADGRE2, OLFML2B, OSBPL6, PPM1K, SUSD4, HOXB4, CNP, RNF213, CHRM1, B2M,
ICAM1, CSF1, ZC3HAV1, SSC5D, IFI44, CLIC5, SHFL, SERPINF2, NAT8B, GIMAP4, CKMT1A, CKMT1B, PSG9, SALL4, FNDC4, IFIT1B, AIF1, HCAR3, ARHGAP25, IFNL3, GIPC3, SLC17A7, GIPR, ANKRD53, SLCO4C1,
TAP2, UNC5CL, GBP2, SLC6A9, TMEM26, ATOH8, DNER, CBLN2, NES, BPIFA2, EIF2AK2, EFCAB10, SGK2, ZBP1, IFIH1, ENDOD1, SPATA9, KIF21B, SYT5, IL22RA1, KIF5A, ZMYND15, TNFSF10, PCDHA8, FGB,
MAK, PLEKHG1, TFR2, C1QL1, LRCH2, GJB4, OAS2, BMF, HDX, PRDM6, MCIDAS, SECTM1, CACNA1C, CALY, NAMPT, CFAP54, SYNE2, RIMS2, TCHH, FAM135A, CALHM5, NMI, TAP1, IGFL2, CD38,
ACTN2, CCR7, LPO, GPR176, HACD4, MYO1F, SLC6A1, PARP8, NTN1, GJD3, ABCB4, KCNQ3, SLC44A4, PSME2, MARCHF3, KCTD12, USP18, KCNK5, CACNA1A, ZDHHC14, RUFY4, BEAN1, ATF3, PCDHB8, LCN2,
BAAT, MSX1, DNAH2, RNF19B, ZNF729, FXYD6P3, DTX3L, MX1, NFE2L3, RNASE6, OTOGL, RPH3A, CNR1, RBM43, ENG, NYNRIN, WARS1, SYTL1, TNFRSF11B, PSG3, MMP13, MNDA, ELN, EHD4, PKIB,
NHERF4, PSG7, RINL, APOM, BST2, GPR143, HESX1, MEIG1, CARMIL2, ADGRF4, SLC15A3, SAMHD1, PABIR3, ADAM23, IFNL2, BARX1, NOS2, LAMC2, CDK5R2, ANO9, UBA7, ATP2C2, ENTPD8, SLC5A11, GBP4,
PREX1, PSMB8, TNS1, ELMO1, TRIM38, TOR1B, CXCL5, STYK1, SPACA4, KIAA2012, NTRK3, NAT8, CTSV, LRRC3, APOL3, KLRG2, USP2, PARP9, PHACTR3, CTSL, TNFSF13B, TDRD7, RHBDL1, HPD, LAD1,
GPR160, ADGRA1, CEACAM5, MPP2, SAMD9L, CHRNB4, POU3F2, CDHR5, NLRP4, TAGAP, TTBK1, TIPE3, PCDHGB1, JPH3, SHH, HCAR2, DDO, ARHGAP31, CLDN7, DENND5A, DYSF, PCGF5, PPP1R16B, PLEKHA4, CXCL10,
KREMEN2, CXCL16, APOBEC3D, IFI27L1, PCDHGA4, CMKLR1, PIP, GJB2, WASHC4, CASP7, LAYN, DRC1, SHANK1, MAPK4, NFATC4, UGT3A2, GGTA1, UGT3A1, TRO, NAV2, ASPHD2, GJC3, CDC42BPG, ABCC12, MARVELD3,
IFITM2, TFCP2L1, RAB11FIP4, IFIT2, CDH24, TNC, CGB2, ACHE, NUDCD1, SH3BP1, CASP1, CX3CL1, ADCY5, IFIT3, CEP57L1, PCDHGB2, OGFR, GALNT3, CD33, PIK3IP1, NTF4, GCNT4, PCDHB6, ESRRG, AIFM3,
APOBEC3B, BRIP1, STAT2, SLC2A12, SBK1, CD53, PIK3AP1, PRKD2, SCLT1, NUPR1, CRYGN, SLC60A1, ARL11, TREX1, HTR1B, TYMP, C2, NOS1AP, ATP10A, SCIN, RIGI, TMEM255B, SSTR1, UBE2L6, DAGLA,
PLPPR1, BRINP3, MLKL, PRDM16, GABRB2, RAB17, SPTBN5, ANGPTL1, PARP14, RAB42, CXCL1, GBP5, HAND2, HSH2D, AOC1, SP140, NPM2, CLTRN, ESRP1, PYHIN1, SORBS2, MEIOSIN, ZNF208, SACK1E, RHOJ,
PF4, THY1, ADRA1B, SSTR5, TRIM50, XAF1, PDCD1LG2, TRIM14, MCUB, IL18BP, NOD2, PDE1C, SCUBE1, CGB1, PRRG2, APOL6, APOBEC3G, FREM1, TNK1, IL3RA, HR, STAT5A, ENPP5, NKAIN1, SIGLEC6,
HNMT, CIITA, IL20RA, ACOT4, BCL2L13, IL4I1, HLF, TOX, ADAMTS20, RPS6KC1, TNFRSF14, MMRN1, STING1, GIMAP1, RSAD2, STAC3, SPATA1, CXCL11, CD274, APOL2, TMEM140, CCDC78, FSCN2, AIF1L, PF4V1,
SLFN5, NCOA7, DDX60, NEFM, BMP6, PSG1, DAPP1, JMJD7-PLA2G4B, PSMA4, ATP12A, TNN, PCDHA6, SEMA3D, MPZL3, HERC6, UNC5A, PAX4, GRHL3, N4BP1, IL16, PSG8, ILDR2, ZNF107, TFPI2, ISG20,
PCDHB13, PROX1, LAMP3, ZNF804A, NDN, CGB5, GALNT15, SOX7, SPDEF, CR1, CD300C, IL15RA, CXCL6, CHGA, FGFR3, PSMA2, TBX1, PLEKHG6, ADPRS, MFAP5, PROC, ST8SIA5, FAM161A, SWT1, PLA2G4B,
NPY2R, ZEB2, TMEM198, MASTL, OPTN, DAW1, MCEMP1, IFNL1, DYNLT1, SP110, SEMA6B, IRF7, MYD88, PLCD4, ELOVL7, NUB1, SERPINE1, LRRC4B, RTEL1, TMEM45B, BIRC3, FGG, ELAPOR1, TRIM25, PRSS36,
ALKAL1, DUSP5, ADGRG1, KHDRBS3, TRIB2, NCKAP1L, REC8, PCDHA9, FCHO1, CLDN23, PHF11, RTN2, DUSP9, TMEM171, TIAM1, SLC14A1, MOV10, TNFRSF1B, TEKT3, ANKFN1, VIL1, TRPC3, SOCS1, MT2A, FXYD6,
TMEM158, UGT1A1, AGT, C1R, PARP12, NOTUM, MDFI, CXCL2, AZI2, CGB8, THEMIS2, PDZD7, SATB1, TRAFD1, CACNA1B, NSG2, SUSD3, SPINK1, BTC, PSG4, CEACAM21, RNF114, AMN, TRPV4, TGM2,
TNS2, RERG, MMP17, SIGLEC15, CFB, PRG4, KCNJ3, TRIM31, CD7
